microRNA set: Wounds and Injuries [unspecific]
Species: Homo sapiens
Database: miEAA, HMDD precursor

microRNAs (10):
hsa-mir-132, hsa-mir-143, hsa-mir-145, hsa-mir-205, hsa-mir-21, hsa-mir-31, hsa-mir-483, hsa-mir-9-1, hsa-mir-9-2, hsa-mir-9-3
